# atrioventricular valve morphogenesis

Organism: Danio rerio
Source: FishEnrichr library Phenotype GeneRIF
Set type: genes linked to the term through PubMed papers that mention both

Genes (11):
- 192346
- ahr2 (aryl hydrocarbon receptor 2)
- bmp4 (bone morphogenetic protein 4)
- cemip2 (cell migration inducing hyaluronidase 2)
- chsy1 (chondroitin sulfate synthase 1)
- dchs1b (dachsous cadherin-related 1b)
- fbn3 (fibrillin 3)
- hdac5 (histone deacetylase 5)
- klf2a (KLF transcription factor 2a)
- klf4 (KLF transcription factor 4)
- pkd2 (polycystic kidney disease 2)
